# holoprosencephaly 4

Organism: Drosophila melanogaster
Source: Alliance of Genome Resources disease annotations
Evidence codes: IEA electronic annotation

A holoprosencephaly that has material basis in heterozygous mutation in the TGIF gene on chromosome 18p11.

Associated genes (2):
- vis (vismay): implicated via orthology, IEA based on TGIF1 (Hsa), Tgif1 (Mmu)
- achi (achintya): implicated via orthology, IEA based on TGIF1 (Hsa), Tgif1 (Mmu)

Identifier: DOID:0110880
Synonyms: HPE4
Parent terms: is a autosomal dominant disease; is a holoprosencephaly
